Organism: Homo sapiens
Source: Enrichr library BioPlanet 2019
Set type: genes taking part in a curated pathway
Resource: https://tripod.nih.gov/bioplanet/

Genes (119):
- B2M (beta-2-microglobulin)
- C3 (complement C3)
- CD160 (CD160 molecule)
- CD19 (CD19 molecule)
- CD200 (CD200 molecule)
- CD200R1 (CD200 receptor 1)
- CD226 (CD226 molecule)
- CD247 (CD247 molecule)
- CD34 (CD34 molecule)
- CD3D (CD3 delta subunit of T-cell receptor complex)
- CD3E (CD3 epsilon subunit of T-cell receptor complex)
- CD3G (CD3 gamma subunit of T-cell receptor complex)
- CD40 (CD40 molecule)
- CD40LG (CD40 ligand)
- CD81 (CD81 molecule)
- CD8A (CD8 subunit alpha)
- CD8B (CD8 subunit beta)
- CD96 (CD96 molecule)
- CDH1 (cadherin 1)
- CRTAM (cytotoxic and regulatory T cell molecule)
- CXADR (CXADR cell adhesion molecule)
- FCGR2B (Fc gamma receptor IIb)
- FCGR3A (Fc gamma receptor IIIa)
- GLYCAM1 (glycosylation dependent cell adhesion molecule 1 (pseudogene))
- HCST (hematopoietic cell signal transducer)
- HLA-A (major histocompatibility complex, class I, A)
- HLA-B (major histocompatibility complex, class I, B)
- HLA-C (major histocompatibility complex, class I, C)
- HLA-E (major histocompatibility complex, class I, E)
- HLA-F (major histocompatibility complex, class I, F)
- HLA-G (major histocompatibility complex, class I, G)
- ICAM1 (intercellular adhesion molecule 1)
- ICAM2 (intercellular adhesion molecule 2)
- ICAM3 (intercellular adhesion molecule 3)
- ICAM4 (intercellular adhesion molecule 4 (Landsteiner-Wiener blood group))
- IFITM1 (interferon induced transmembrane protein 1)
- IGHV1-46 (immunoglobulin heavy variable 1-46)
- IGHV3-23 (immunoglobulin heavy variable 3-23)
- IGHV7-81 (immunoglobulin heavy variable 7-81 (non-functional))
- IGKC (immunoglobulin kappa constant)
- IGKV1-39 (immunoglobulin kappa variable 1-39)
- IGKV1-5 (immunoglobulin kappa variable 1-5)
- IGKV1D-16 (immunoglobulin kappa variable 1D-16)
- IGKV2-30 (immunoglobulin kappa variable 2-30)
- IGKV3-11 (immunoglobulin kappa variable 3-11)
- IGKV3-15 (immunoglobulin kappa variable 3-15)
- IGKV3-20 (immunoglobulin kappa variable 3-20)
- IGKV3-7 (immunoglobulin kappa variable 3-7 (non-functional))
- IGKV4-1 (immunoglobulin kappa variable 4-1)
- IGKV5-2 (immunoglobulin kappa variable 5-2)
- IGLC1 (immunoglobulin lambda constant 1)
- IGLC2 (immunoglobulin lambda constant 2)
- IGLC3 (immunoglobulin lambda constant 3 (Kern-Oz+ marker))
- IGLC6 (immunoglobulin lambda constant 6)
- IGLC7 (immunoglobulin lambda constant 7)
- IGLV1-36 (immunoglobulin lambda variable 1-36)
- IGLV1-40 (immunoglobulin lambda variable 1-40)
- IGLV1-44 (immunoglobulin lambda variable 1-44)
- IGLV1-51 (immunoglobulin lambda variable 1-51)
- IGLV10-54 (immunoglobulin lambda variable 10-54)
- IGLV11-55 (immunoglobulin lambda variable 11-55 (non-functional))
- IGLV2-11 (immunoglobulin lambda variable 2-11)
- IGLV2-18 (immunoglobulin lambda variable 2-18)
- IGLV2-23 (immunoglobulin lambda variable 2-23)
- IGLV2-33 (immunoglobulin lambda variable 2-33 (non-functional))
- IGLV3-12 (immunoglobulin lambda variable 3-12)
- IGLV3-16 (immunoglobulin lambda variable 3-16)
- IGLV3-22 (immunoglobulin lambda variable 3-22)
- IGLV3-25 (immunoglobulin lambda variable 3-25)
- IGLV3-27 (immunoglobulin lambda variable 3-27)
- IGLV4-3 (immunoglobulin lambda variable 4-3)
- IGLV4-60 (immunoglobulin lambda variable 4-60)
- IGLV4-69 (immunoglobulin lambda variable 4-69)
- IGLV5-37 (immunoglobulin lambda variable 5-37)
- IGLV5-45 (immunoglobulin lambda variable 5-45)
- IGLV7-43 (immunoglobulin lambda variable 7-43)
- IGLV7-46 (immunoglobulin lambda variable 7-46)
- IGLV8-61 (immunoglobulin lambda variable 8-61)
- ITGA4 (integrin subunit alpha 4)
- ITGAL (integrin subunit alpha L)
- ITGB1 (integrin subunit beta 1)
- ITGB2 (integrin subunit beta 2)
- ITGB7 (integrin subunit beta 7)
- JAML (junction adhesion molecule like)
- KIR2DL1 (killer cell immunoglobulin like receptor, two Ig domains and long cytoplasmic tail 1)
- KIR2DL2 (killer cell immunoglobulin like receptor, two Ig domains and long cytoplasmic tail 2)
- KIR2DL3 (killer cell immunoglobulin like receptor, two Ig domains and long cytoplasmic tail 3)
- KIR2DL4 (killer cell immunoglobulin like receptor, two Ig domains and long cytoplasmic tail 4)
- KIR2DS1 (killer cell immunoglobulin like receptor, two Ig domains and short cytoplasmic tail 1)
- KIR2DS2 (killer cell immunoglobulin like receptor, two Ig domains and short cytoplasmic tail 2)
- KIR3DL1 (killer cell immunoglobulin like receptor, three Ig domains and long cytoplasmic tail 1)
- KIR3DL2 (killer cell immunoglobulin like receptor, three Ig domains and long cytoplasmic tail 2)
- KLRC1 (killer cell lectin like receptor C1)
- KLRD1 (killer cell lectin like receptor D1)
- KLRG1 (killer cell lectin like receptor G1)
- KLRK1 (killer cell lectin like receptor K1)
- LILRA1 (leukocyte immunoglobulin like receptor A1)
- LILRB1 (leukocyte immunoglobulin like receptor B1)
- LILRB2 (leukocyte immunoglobulin like receptor B2)
- LILRB3 (leukocyte immunoglobulin like receptor B3)
- LILRB4 (leukocyte immunoglobulin like receptor B4)
- LILRB5 (leukocyte immunoglobulin like receptor B5)
- MADCAM1 (mucosal vascular addressin cell adhesion molecule 1)
- MICA (MHC class I polypeptide-related sequence A)
- MICB (MHC class I polypeptide-related sequence B)
- NECTIN2 (nectin cell adhesion molecule 2)
- PVR (PVR cell adhesion molecule)
- RAET1E (retinoic acid early transcript 1E)
- SELL (selectin L)
- TRAC (T cell receptor alpha constant)
- TRAV19 (T cell receptor alpha variable 19)
- TRAV8-4 (T cell receptor alpha variable 8-4)
- TRBC1 (T cell receptor beta constant 1)
- TRBV12-3 (T cell receptor beta variable 12-3)
- TYROBP (transmembrane immune signaling adaptor TYROBP)
- ULBP1 (UL16 binding protein 1)
- ULBP2 (UL16 binding protein 2)
- ULBP3 (UL16 binding protein 3)
- VCAM1 (vascular cell adhesion molecule 1)

Gene set: Immunoregulatory interactions between a lymphoid and a non-lymphoid cell
